Signature: Stomach_Yamashita06_68genes
Species: Homo sapiens
Database: GeneSigDB
Description: Table 2. Genes upregulated after 5-aza-dC treatment in the AGS cell line
Tissue: Stomach
Study organism: Human
Platform: affy_U133Plus2
Source paper: PMID 16367923, Table21

Genes (68):
- AC010606.1
- ANXA5 (annexin A5)
- AREG (amphiregulin)
- BDNF (brain derived neurotrophic factor)
- BMP7 (bone morphogenetic protein 7)
- BNIP3 (BCL2 interacting protein 3)
- CAV1 (caveolin 1)
- CDH2 (cadherin 2)
- CDKN2A (cyclin dependent kinase inhibitor 2A)
- CDKN2D (cyclin dependent kinase inhibitor 2D)
- CHFR (checkpoint with forkhead and ring finger domains)
- CLDN3 (claudin 3)
- CST7 (cystatin F)
- CTSL (cathepsin L)
- EBI3 (Epstein-Barr virus induced 3)
- EEF1A2 (eukaryotic translation elongation factor 1 alpha 2)
- EPHX3 (epoxide hydrolase 3)
- F2R (coagulation factor II thrombin receptor)
- FADS1 (fatty acid desaturase 1)
- FCGBP (Fc gamma binding protein)
- FILIP1 (filamin A interacting protein 1)
- FSD1 (fibronectin type III and SPRY domain containing 1)
- FST (follistatin)
- FYN (FYN proto-oncogene, Src family tyrosine kinase)
- GREM1 (gremlin 1, DAN family BMP antagonist)
- ICAM2 (intercellular adhesion molecule 2)
- ID4 (inhibitor of DNA binding 4)
- IGFBP3 (insulin like growth factor binding protein 3)
- IGFBP7 (insulin like growth factor binding protein 7)
- IL6R (interleukin 6 receptor)
- IRS2 (insulin receptor substrate 2)
- KISS1 (KiSS-1 metastasis suppressor)
- KISS1R (KISS1 receptor)
- LRRK1 (leucine rich repeat kinase 1)
- MARK1 (microtubule affinity regulating kinase 1)
- MLF1 (myeloid leukemia factor 1)
- MSX1 (msh homeobox 1)
- MTSS1 (MTSS I-BAR domain containing 1)
- MX1 (MX dynamin like GTPase 1)
- NOS3 (nitric oxide synthase 3)
- NT5E (5'-nucleotidase ecto)
- PAX6 (paired box 6)
- PLAGL1 (PLAG1 like zinc finger 1)
- PLAU (plasminogen activator, urokinase)
- PLIN2 (perilipin 2)
- PPIC (peptidylprolyl isomerase C)
- PYCARD (PYD and CARD domain containing)
- RAB4B (RAB4B, member RAS oncogene family)
- RBP1 (retinol binding protein 1)
- RBP4 (retinol binding protein 4)
- RGS2 (regulator of G protein signaling 2)
- RORA (RAR related orphan receptor A)
- RUNX3 (RUNX family transcription factor 3)
- SCRN1 (secernin 1)
- SERPINB2 (serpin family B member 2)
- SERPINE1 (serpin family E member 1)
- SNAI1 (snail family transcriptional repressor 1)
- SPRR2B (small proline rich protein 2B)
- SPZ1 (spermatogenic leucine zipper 1)
- TBX3 (T-box transcription factor 3)
- TFAP2C (transcription factor AP-2 gamma)
- THBD (thrombomodulin)
- TIMP3 (TIMP metallopeptidase inhibitor 3)
- TNFSF9 (TNF superfamily member 9)
- ULBP2 (UL16 binding protein 2)
- WIF1 (Wnt inhibitory factor 1)
- ZNF177 (zinc finger protein 177)
- ZNF559 (zinc finger protein 559)
